CDK13 (cyclin dependent kinase 13)
Homo sapiens, KEA3, mentha library

Content: binding partners from mentha

Interacting proteins (53):
- ALK (ALK receptor tyrosine kinase)
- ARRB2 (arrestin beta 2)
- BARD1 (BRCA1 associated RING domain 1)
- CCNK (cyclin K)
- CCT3 (chaperonin containing TCP1 subunit 3)
- CDC37 (cell division cycle 37, HSP90 cochaperone)
- CDK1 (cyclin dependent kinase 1)
- CDK12 (cyclin dependent kinase 12)
- CDK2 (cyclin dependent kinase 2)
- CDK4 (cyclin dependent kinase 4)
- CHMP4A (charged multivesicular body protein 4A)
- CHMP5 (charged multivesicular body protein 5)
- CHMP6 (charged multivesicular body protein 6)
- DSTYK (dual serine/threonine and tyrosine protein kinase)
- DYNC2I2 (dynein 2 intermediate chain 2)
- EDRF1 (erythroid differentiation regulatory factor 1)
- EEF2 (eukaryotic translation elongation factor 2)
- EGFR (epidermal growth factor receptor)
- FBXO11 (F-box protein 11)
- FBXO44 (F-box protein 44)
- FKBP5 (FKBP prolyl isomerase 5)
- GNB2 (G protein subunit beta 2)
- HSP90AA1 (heat shock protein 90 alpha family class A member 1)
- HSP90AB1 (heat shock protein 90 alpha family class B member 1)
- IKBKG (inhibitor of nuclear factor kappa B kinase regulatory subunit gamma)
- JPH4 (junctophilin 4)
- KEAP1 (kelch like ECH associated protein 1)
- MAPK14 (mitogen-activated protein kinase 14)
- MTA3 (metastasis associated 1 family member 3)
- NEK3 (NIMA related kinase 3)
- NSUN5 (NOP2/Sun RNA methyltransferase 5)
- NTRK1 (neurotrophic receptor tyrosine kinase 1)
- PALD1 (phosphatase domain containing paladin 1)
- PLS1 (plastin 1)
- PRPF3 (pre-mRNA processing factor 3)
- PRPF40A (pre-mRNA processing factor 40A)
- RB1 (RB transcriptional corepressor 1)
- RBM14 (RNA binding motif protein 14)
- SPSB3 (splA/ryanodine receptor domain and SOCS box containing 3)
- SRPK2 (SRSF protein kinase 2)
- TERF1 (telomeric repeat binding factor 1)
- TERF2 (telomeric repeat binding factor 2)
- TTC9C (tetratricopeptide repeat domain 9C)
- TUBA1A (tubulin alpha 1a)
- TUBA1C (tubulin alpha 1c)
- TUBA4A (tubulin alpha 4a)
- TUBB (tubulin beta class I)
- TUBB3 (tubulin beta 3 class III)
- TUBB4A (tubulin beta 4A class IVa)
- TUBB4B (tubulin beta 4B class IVb)
- TUBB8 (tubulin beta 8 class VIII)
- WDR46 (WD repeat domain 46)
- ZNF2 (zinc finger protein 2)
